ectodermal dysplasia
Xenopus tropicalis, Alliance of Genome Resources disease annotations

A syndrome characterized by abnormal development in 2 or more ectodermal structures (hair, nails, teeth, and sweat glands) without other systemic findings.

Identifier: DOID:2121
Synonyms: ACC; anhidrotic ectodermal dysplasia; anhidrotic ectodermal dysplasias; anhydrotic ectodermal dysplasia; anhydrotic ectodermal dysplasias; aplasia cutis congenita
Parent terms: is a syndrome; is a Skin Abnormalities; is a Genetic Skin Diseases; is a Multiple Abnormalities
Child terms with annotated genes: pachyonychia congenita (3); cranioectodermal dysplasia (6); ADULT syndrome (1); Adams-Oliver syndrome (6); cardiofaciocutaneous syndrome (3); Ohdo syndrome (1); Rapp-Hodgkin syndrome (1); Yunis-Varon syndrome (1); junctional epidermolysis bullosa with pyloric atresia (2); cleft lip-palate-ectodermal dysplasia syndrome (1); EEC syndrome (2); spondyloepimetaphyseal dysplasia with tracheal stenosis and ectodermal dysplasia (1); orofacial cleft 7 (1); nonsyndromic aplasia cutis congenita (1); BASAN syndrome (1); ankyloblepharon-ectodermal defects-cleft lip/palate syndrome (1); palmoplantar keratoderma and congenital alopecia 1 (1); dermatopathia pigmentosa reticularis (1); Naegeli-Franceschetti-Jadassohn syndrome (1); scalp-ear-nipple syndrome (1); Schopf-Schulz-Passarge syndrome (1); ectodermal dysplasia, ectrodactyly, and macular dystrophy syndrome (1); ectodermal dysplasia 13 (1); pure hair and nail ectodermal dysplasia (4); ectodermal dysplasia 14 (1); oculoectodermal syndrome (1); photosensitive trichothiodystrophy 1 (1); linear skin defects with multiple congenital anomalies 2 (1); Ellis-Van Creveld syndrome (4); Clouston syndrome (1); Johanson-Blizzard syndrome (1); hypohidrotic ectodermal dysplasia (8); focal dermal hypoplasia (1); Papillon-Lefevre disease (1); Neurocutaneous Syndromes (59)
Evidence codes: IEA electronic annotation

Associated genes (12):
- nectin1 (nectin cell adhesion molecule 1): implicated via orthology, IEA based on NECTIN1 (Hsa)
- fosl2 (FOS-like antigen 2): implicated via orthology, IEA based on FOSL2 (Hsa)
- tp63 (tumor protein p63): implicated via orthology, IEA based on TP63 (Hsa)
- grhl2 (grainyhead like transcription factor 2): implicated via orthology, IEA based on GRHL2 (Hsa)
- pkp1 (plakophilin 1): implicated via orthology, IEA based on PKP1 (Hsa)
- gtpbp1 (GTP binding protein 1): implicated via orthology, IEA based on GTPBP1 (Hsa)
- wnt10a (Wnt family member 10A): implicated via orthology, IEA based on WNT10A (Hsa)
- uba2 (ubiquitin like modifier activating enzyme 2): implicated via orthology, IEA based on UBA2 (Hsa)
- rhoc (ras homolog family member C): implicated via orthology, IEA based on RHOA (Hsa)
- rhoa.2 (ras homolog gene family, member A, gene 2): implicated via orthology, IEA based on RHOA (Hsa)
- gjb2 (gap junction protein beta 2): implicated via orthology, IEA based on GJB6 (Hsa)
- krt17 (keratin 17): implicated via orthology, IEA based on KRT16 (Hsa), KRT17 (Hsa)

Further genes annotated to more specific terms (106):
arhgap29, arhgap31, atm, atr, bak1, bax, bglap, bmp4, bms1, braf, ccnd1, cdh3, cilk1, coq6, cox7b, ctsc, dll4, dock6, eda, edar, edaradd, eogt, epas1, ercc2, evc,
evc2, fig4, flna, fn1, gja1, gnaq, hdac4, hif1a, hoxc13, hras, hsp70, hspa1a, hspa1b, hspa1l, hspa2, hspa8, ifng, ift122, ift140, ift43, ikbkg, il6, itga6, itgb4, kctd1,
kdf1, kras, kremen1, krt61, krt78, krt78.2, krt78.4, krt78.9, lef1, LOC100489735, LOC100491214, LOC116412036, lztr1, map2k1, med12, mims1, mmp2, mmp9.2, mre11, mtor, nf1, nf2, nfkbia, nme2, notch1,
nras, pcna, pigl, pik3r5, pnkp, porcn, prune1, rbpj, rheb, rhebl1, slc18a1, slc18a1.3, slc18a1.4, slc18a1.5, slc18a1.7, slc18a1.8, smarcad1, smarcb1, snap29, tp53, tp73, traf6, tsc1, tsc2, tspear,
ubr1, vegfa, vegfb, vhl, wdr19, wdr35
